Organism: Mus musculus
Source: Enrichr library Allen Brain Atlas
Set type: genes expressed above or below the brain average in a brain structure
Resource: http://www.brain-map.org/

Up-regulated or higher (301):
Acss1, Adra2b, Agxt2, Aldh1a2, Aldh1l1, Aldh5a1, Ap1s2, Apold1, Arid1b, Arsj, Atxn7l2, B3gat3, Bbs10, Bcan, Bcl10, Bcl11b, Btbd16, Btbd2, Btn2a2, C11ORF91, C14ORF180, C16ORF91, C19ORF18, C19ORF45, C1ql2,
C4ORF47, Cachd1, Carmil1, Ccbe1, Cd2, Cdc23, Cdc37l1, Cdh24, Cdh7, Cfh, Chchd3, Chordc1, Chrm2, Chrna4, Ciita, Clcf1, Clic6, Clp1, Clvs2, Col16a1, Coxfa4l2, Crlf1, Csrp1, Cxcl5, Cygb,
Cyp7b1, Cyth3, D5Ertd579e, Dcaf13, Dcp2, Dcps, Ddx28, Ddx31, Ddx41, Dgka, Cit, Dip2c, Dnaaf19, Dpt, Drd3, Drd5, Dsg4, Dsp, Dtl, Dusp7, Efcab7, Elp1, Epha7, Epha8, Ephb1,
Ergic2, Esrrb, F2rl2, Fam107b, Fam114a2, Fbxo24, Fcrl1, Ffar3, Fxyd3, Fyco1, Fzd1, Galnt14, Gcdh, Gfra4, Ghrl, Glis3, Glp1r, Glra3, Gpbp1, Gpc4, Gpha2, Gpr101, Gpr160, Gstcd, Gtsf1,
Heatr5a, Hepacam2, Hes3, Hspa12b, Htr4, Igbp1, Il10, Il33, Insc, Invs, Irf6, Irx2, Jag1, Kcnab3, Kcnj11, Kif13a, Krt5, Krt81, Krtdap, Laptm5, Lbh, Lct, Leng1, Llgl1, Lrr1,
Lrrc3b, Lrrtm4, Lsg1, Ltbp3, Ly6d, Lyg2, Lyst, Map3k14, Map4k2, Marchf11, Mcm6, Mettl15, Mfsd1, Mib2, Mmp13, Mphosph10, Mthfsd, Mttp, Mvp, Myh7, Myo15a, Myom1, Naglu, Ndufs3, Nell1,
Neurog1, Nfkb2, Nlrc5, Nova1, Npr2, Nprl3, Nr1d2, Nr2e3, Nrip2, Nsun7, Ntaq1, Ntng1, Nudt13, Nxt2, Onecut1, Or14j1, Or1n2, Or2b11, Or6n1, Pabir2, Pabpc5, Papln, Pate2, Pax3, Pcdh7,
Pcgf5, Pcgf6, Pde3a, Pds5a, Pelp1, Pigl, Pik3r6, Pikfyve, Pitx2, Pkib, Plb1, Plcl1, Pms1, Ppie, Ppp1r3b, Ppp4r3b, Prc1, Prdm11, Prdm5, Prdx5, Prkd1, Prox1, Prss41, Psd4, Ptpn11,
Rab11a, Ralgapa2, Ranbp6, Rasl10a, Rbm39, Rbms3, REG1B, Retsat, Rfx6, Rgs6, Ripk3, Rln1, Rnase11, Rnf141, Rpl27, Rras2, Rsl1d1, Sars2, Sec24d, Sema3f, Sema6a, Serpini2, She, Shprh, Sipa1l2,
Sipa1l3, Slc12a5, Slc13a2, Slc24a1, Slc25a15, Slc25a34, Slc25a42, Slc26a1, Slc26a5, Slc29a4, Slc4a7, Slc5a12, Slc66a2, Slc7a13, Slc7a6, Slco4c1, Smarca5, Smarcd2, Sox14, Sp1, Spink1, Spo11, Spock3, Spry4, Srek1,
Srrt, Sstr1, St18, St3gal6, Stk32b, Stxbp6, Suz12, Sys1, Tab2, Tanc1, Tbc1d22a, Tcf7l2, Tdo2, Tdp1, Tex13b, Timm9, Tmem19, Tmprss3, Tnc, Tnf, Trim11, Trit1, Trpc6, Ttc36, Ttc4,
Ttll10, Ttn, Ttpa, Ubqlnl, Ugdh, Unc45b, Vav3, Vgll2, Vps45, Wipi1, Wscd1, Xkr6, Ybey, Ywhag, Zbtb10, Zfp560, Zfpm2, ZNF175, ZNF205, ZNF226, ZNF358, ZNF395, ZNF566, ZNF606, ZNF726,
ZNF799

Down-regulated or lower (300):
Kcnk13, D2hgdh, Rab3b, Ldoc1, Sdr16c5, Ap3s2, Zranb3, Rgs11, Txnrd2, Lrrc14, Gck, Eps8l3, Zbtb2, Xirp1, Htr3b, Apoc2, Etnk2, Osgin1, Cnr2, Vps72, Tada2a, Tshz2, Cpa1, Cripto, Slc45a2,
Fdft1, Zfp750, TAS2R7, Ripor3, Spryd4, Emcn, Sema3a, Ascc3, Rassf7, Chst4, Tbl1x, Spata20, Ankrd35, Il17f, Jaml, F2, Lypd4, Tas1r1, Otol1, Aimp2, Ccl22, Cdx2, Pigm, Hao1, Arl4a,
Pold2, Ermap, Rspo3, C1ORF68, Agrp, Nme8, Vangl2, Rbm44, Bcorl1, Tbxas1, Exoc5, Alkbh1, Mzf1, Plce1, Atg4a, Jam2, Fbn2, Tmem176a, Snx8, Kcne2, SULT1C3, Adh7, Txn1, Insrr, Cul7,
Zfp42, Slc41a3, Rc3h1, Cd207, C12ORF60, Ston2, Acadsb, Ctla4, Rnf222, Dhrs11, Plcb3, Gnpda2, Pou2af1, Col24a1, Slc4a11, Sh3bp5l, Ehd2, Rabl2, Cntd1, Ndst2, Niban1, Ankmy2, Cenph, Mlana, Il17b,
Hoxa3, Fgf15, Bche, Hyal3, Mthfd1l, Fgf6, Nfil3, Ccdc77, Tas2r142-ps5, Dhcr7, Nxph4, Arid5a, Bag2, Il7, Adam32, Gmds, Trem1, Unc119b, Crp, Arx, Tm6sf1, Fgd2, Tmem117, Cdcp2, Ccdc54,
Slc25a20, Btn1a1, Snrnp25, SERPINA1, Tpp2, C2ORF72, Timd4, Larp1, Pkd1l2, Angpt1, Kcnv1, Ccr9, C9ORF131, Cep350, Ccn4, Dhh, Creb3l3, Gtf2a2, Fndc3b, Lrp2bp, Cnga2, Pcdha6, Inhbc, Clec12a, Pag1,
Prdm6, Abhd2, Paics, Bcl2l10, Uso1, B3gnt7, Cd320, Or13a1, Srbd1, Tmem240, Cd274, Gabra6, Arhgap25, Vip, Mepe, Adm, Slc46a1, Tmprss11d, C3ORF38, Btla, Iapp, Plbd1, Lrrc8a, Gsc, Cxcl10,
Hps1, Foxd4, Fermt1, Cfap68, Acsl4, Map3k11, Rgn, Fbxo17, Nsmce1, Alppl2, Mpped2, Hpgds, Cfap263, Ints9, Yap1, Krtcap2, Nudt16, Anxa4, Hpcal1, Tex22, Dnase2a, Acads, SLCO6A1, Tcl1, Cdca2,
Ropn1l, ZNF623, Hsf2, Lrit2, Il2rb, Tas2r146-ps1, Ttll12, Crybb1, Col7a1, Tlr1, Alg14, Mdc1, C17ORF80, Itgad, Fuca2, Zbtb22, Fbp2, Mpp4, Nnmt, Septin14, Smtnl2, Trpc7, MS4A6A, Vpreb3, P4ha2,
Aldh1l2, Krt7, Lyzl1, Mrps23, Dctd, Ctdspl, Gbp7, Prdx4, Creb1, Trappc5, Pias3, Nbeal2, Ppm1d, ZNF438, Cblc, B3gnt8, Enpp3, Cyb5rl, Ccdc83, Mrgpre, Snx5, Osbpl1a, Aadac, Atp6v0a4, Eif4ebp3,
Tmem53, Haus4, Tap2, Atp6v1b1, Bahcc1, Mrps12, Dlx1, Pgd, Rbp4, ZNF446, Gnmt, Zcchc4, Gsdma, Dkkl1, Pla2g2c, Zc3h12c, Pex12, Homer2, Nkpd1, Mnx1, C1ORF85, Zbtb7c, Zdhhc13, Negr1, Nipsnap3a,
Shh, Ccdc70, Rfc3, Hspb2, Rpp21, Prelp, Pafah2, Cldn6, Dcdc2a, Msgn1, Smc1b, Tmub1, Dera, Timp1, Slc68a1, Terf1, Nuak1, Mcrs1, Foxa3, Bcl7c, Kmo, Fasl, Sync, Acyp1, Crh

Gene set: reticular formation of CoPL
